GPR156 (Homo sapiens): relations recorded in curated interaction databases

GPR156 interacts with ACAD11 (IntAct/BioGRID) [PMID 28514442, 33961781]; AGAP3 (IntAct/BioGRID) [PMID 28514442, 33961781]; AMPD2 (IntAct/BioGRID) [PMID 28514442, 33961781]; ANAPC1 (IntAct/BioGRID) [PMID 28514442, 33961781]; ANAPC4 (IntAct/BioGRID) [PMID 28514442, 33961781]; ANAPC5 (IntAct/BioGRID) [PMID 28514442, 33961781]; AP1B1 (IntAct/BioGRID) [PMID 28514442, 33961781]; AP2A1 (IntAct/BioGRID) [PMID 28514442, 33961781]; AP2A2 (IntAct/BioGRID) [PMID 28514442, 33961781]; AP2M1 (IntAct/BioGRID) [PMID 28514442, 33961781]; ARRB2 (IntAct/BioGRID) [PMID 28514442, 33961781]; CDC16 (IntAct/BioGRID) [PMID 28514442, 33961781]; CDC23 (IntAct/BioGRID) [PMID 28514442, 33961781]; CERK (BioGRID) [PMID 33961781]; CSNK1G3 (IntAct/BioGRID) [PMID 28514442, 33961781]; ECD (IntAct/BioGRID) [PMID 28514442, 33961781]; FARP2 (IntAct/BioGRID) [PMID 28514442, 33961781]; GTF3C1 (IntAct/BioGRID) [PMID 28514442, 33961781]; JPH1 (IntAct/BioGRID) [PMID 28514442, 33961781]; KANSL2 (IntAct/BioGRID) [PMID 28514442, 33961781]; KAT5 (IntAct/BioGRID) [PMID 28514442, 33961781]; MAPK14 (IntAct/BioGRID) [PMID 28514442, 33961781]; MCRS1 (IntAct/BioGRID) [PMID 28514442, 33961781]; NFKBIL1 (IntAct/BioGRID) [PMID 28514442, 33961781]; NOS1AP (IntAct/BioGRID) [PMID 28514442, 33961781].
GPR156 interacts with OBSL1 (IntAct/BioGRID) [PMID 28514442, 33961781]; PDCD2L (IntAct/BioGRID) [PMID 28514442, 33961781]; PER1 (IntAct/BioGRID) [PMID 28514442, 33961781]; PEX14 (IntAct/BioGRID) [PMID 28514442, 33961781]; PHLDB3 (IntAct/BioGRID) [PMID 28514442, 33961781]; PHTF1 (IntAct/BioGRID) [PMID 28514442, 33961781]; PHTF2 (IntAct/BioGRID) [PMID 28514442, 33961781]; PIP5K1A (IntAct/BioGRID) [PMID 28514442, 33961781]; PLCD3 (IntAct/BioGRID) [PMID 28514442, 33961781]; PLD1 (IntAct/BioGRID) [PMID 28514442, 33961781]; PLD2 (IntAct/BioGRID) [PMID 28514442, 33961781]; POLR2A (IntAct/BioGRID) [PMID 28514442]; PPP2R3B (IntAct/BioGRID) [PMID 28514442, 33961781]; PRKCI (IntAct/BioGRID) [PMID 28514442, 33961781]; PRPF6 (IntAct/BioGRID) [PMID 28514442, 33961781]; PRPF8 (IntAct/BioGRID) [PMID 28514442]; RNF138 (IntAct/BioGRID) [PMID 28514442]; RPUSD2 (IntAct/BioGRID) [PMID 28514442, 33961781]; SCML1 (IntAct/BioGRID) [PMID 28514442]; SHQ1 (IntAct/BioGRID) [PMID 28514442, 33961781]; SLC4A7 (IntAct/BioGRID) [PMID 28514442, 33961781]; SNRNP200 (IntAct/BioGRID) [PMID 28514442]; SNX27 (IntAct/BioGRID) [PMID 28514442, 33961781]; SNX33 (IntAct/BioGRID) [PMID 28514442, 33961781]; STX8 (IntAct/BioGRID) [PMID 28514442, 33961781].
GPR156 interacts with SULF2 (IntAct/BioGRID) [PMID 28514442, 33961781]; THAP12 (IntAct/BioGRID) [PMID 28514442, 33961781]; TIFA (IntAct/BioGRID) [PMID 28514442, 33961781]; TP53 (IntAct/BioGRID) [PMID 28514442]; TRAF7 (IntAct/BioGRID) [PMID 28514442, 33961781]; TSSC4 (IntAct/BioGRID) [PMID 28514442, 33961781]; TYK2 (IntAct/BioGRID) [PMID 28514442, 33961781]; TYW1 (IntAct/BioGRID) [PMID 28514442, 33961781]; VANGL1 (IntAct/BioGRID) [PMID 28514442, 33961781]; VANGL2 (IntAct/BioGRID) [PMID 28514442, 33961781]; ZBTB1 (IntAct/BioGRID) [PMID 28514442, 33961781]; ZMYM1 (IntAct/BioGRID) [PMID 28514442, 33961781]; ZNF444 (IntAct/BioGRID) [PMID 28514442, 33961781]; ZNF460 (IntAct/BioGRID) [PMID 28514442]; ZNF564 (IntAct/BioGRID) [PMID 28514442, 33961781]; ZNF574 (IntAct/BioGRID) [PMID 28514442, 33961781]; ZNF627 (IntAct/BioGRID) [PMID 28514442]; ZNF696 (IntAct/BioGRID) [PMID 28514442]; ZNHIT2 (IntAct/BioGRID) [PMID 28514442, 33961781]; ZZEF1 (IntAct/BioGRID) [PMID 28514442].